PMC8329233-41598 2021 95122 MOESM15 ESM.xlsx-Endothelium Down-Gene
Homo sapiens, Enrichr library Rummagene signatures

Study: PMC8329233
Set type: gene sets mined from supplementary tables of open-access papers
Resource: https://rummagene.com/

Labelled down (11):
ADGRF5, CFDP1, DUSP5, EMCN, FKBP1A, FKBP1C, INSR, PDLIM1, POMP, SEC14L1, TSC22D1
